Organism: Homo sapiens
Source: Harmonizome dataset COSMIC Cell Line Gene Mutation Profiles
Set type: cell line
Association: gene-cell line associations by mutation of gene in cell line
Measurement: gene mutation by data aggregation

Genes (777):
HGD, PTPRO, CD300A, CHD3, SUN3, CD3E, LDOC1, BRAF, MCM3AP, MAGI1, ZSWIM3, NUDT17, CABIN1, AFF3, ARHGEF4, PML, KCNT1, KAT5, PPFIBP2, CLEC4F, ABCG1, NFKB2, PRDM15, SORBS1, ZSWIM2,
NR1D1, CNTLN, CDON, PHF3, FREM1, MAGEC1, VAV1, BCOR, PAPLN, ATP1A2, TUBA3C, PLCZ1, OR7G3, PCDH15, FRY, MTMR4, CCL1, COX15, RPUSD3, SUGP2, KRT82, SH3RF2, CAPN1, DRC11, LMBR1,
RTN4R, LRIG3, IFT22, TRIM63, FOXO3, L3MBTL1, MAST1, TMEM237, KCNT2, GDPD3, HTR3B, BTAF1, OR5B21, TCEANC2, TEX11, MYO5B, TIAM2, MOSPD2, C2CD3, SIDT2, STAB2, SORCS1, ADGRV1, CCDC169, OR2G6,
MAP3K6, DDR1, FBN3, AACS, MRGPRX1, OR1C1, ZNF627, AHSG, PIP5K1B, ELF5, SPTBN4, MID1, SCN4A, CDC5L, SLC25A30, DEUP1, ATP13A3, NIN, MROH2B, H4C4, HCN1, ZNF705G, ITIH2, ADAM28, MMP13,
SYNM, PUS1, UFL1, NEDD1, ANKRD50, DRG2, TRIOBP, ABCC10, KLK1, SOCS6, DLEC1, PCDHA12, TNR, CSF2, KLHDC8B, UTP14A, RERGL, SACK1D, HIF1A, AK9, TRIP4, LRP1, HYDIN, ARAP2, KRTAP10-2,
ZNF334, AMTN, SRGAP3, ATXN2L, RAB31, BLTP3B, AMER3, SLC35F4, TTN, AMHR2, ZNF169, MYH8, ARL13B, CLEC4M, TBX18, SLC26A4, MED13L, CD96, CDX2, DNAH7, C1RL, PRUNE2, ACE, ZNF679, SH2D5,
CCDC40, OPRD1, TRAF1, PLXDC1, SLC5A3, ADTRP, PAX4, GRIN2B, FAT3, ZZEF1, ADGRG4, TERF2, COL4A5, MPO, GIMAP8, PRPF38B, BEND3, TMPRSS11E, MGA, DPH2, KCNH1, ZNF260, SGPP1, SPAG17, RNLS,
HLA-DQB2, ADAMTSL2, ZDHHC23, PHF20, KCNG4, NLE1, CTTNBP2, MORC4, PLCH2, PTPRT, GABRA6, CD209, JMJD6, SLC6A8, GP5, GTF3A, FLNC, RANBP6, TMEM38A, KIR2DL4, MYH11, GOLGA4, MCC, TRO, SELL,
SCIN, CNTROB, ATP13A5, TEC, A1CF, FAP, THADA, ATP2B2, EBF1, ORM1, OR10J1, PIEZO1, MADD, POU5F1B, NFAT5, MECOM, SPATA31D4, ZACN, KIF5A, PRSS38, OR4C15, OGG1, PCLO, ZNF516, ZNF845,
DNAH2, DUSP12, ARHGAP29, PCDHB3, IQCN, SCARB1, DLX1, SLC6A3, ACSM5, OR2L3, MFSD11, BLM, RP1, SHANK1, SLC6A9, ZNF181, BRI3, OPRK1, CFH, MRM1, ZBTB48, NR5A2, PIGR, OR10G9, NTRK2,
CEACAM7, CGNL1, NLRP3, IL23R, NT5M, COL6A6, OR4K2, TRIM64C, ERBB4, NPHP4, FAM90A20, ERN2, HPCAL1, DSG1, TLR8, OR2M7, PKD2, ADCYAP1R1, CPNE4, TP53TG5, USH2A, SLC25A16, NYAP2, CCDC43, TDRD9,
TMEM87B, CSMD1, SPEN, PRDM2, KASH5, CSF3R, SLC30A8, GRIN2A, PARP3, CDHR2, SLC5A8, SHISA9, FRG2C, KCNC2, ARHGAP45, MARCHF7, DCLK1, ST8SIA5, GLRA1, DNAH8, ZBTB4, EZH2, ME2, IQCH, FOXD2,
OR6N1, MUC5AC, COL5A3, PCLAF, ASXL3, MNDA, XRN1, N4BP2L1, ZNF366, OR51I2, ZNF442, SLC2A14, MUC12, DNAH9, COL3A1, MUC5B, PHF20L1, UNC79, AMZ2, SPG11, EGFR, NRG3, PRIMA1, ZFYVE9, SLC26A6,
PKHD1, CASKIN1, MB21D2, ST6GALNAC5, ZDBF2, RASSF6, MGAM, PLA2G7, LIN7C, DAAM2, SLFN5, STK32B, RABGAP1L, FRMPD1, LIPM, SLC26A7, WRAP53, DCSTAMP, ACSM4, ITGA9, OR7E24, RAET1G, CDC23, UBE2NL, CPNE6,
OTULINL, LRIG1, CASR, CENPE, PAPOLB, ACSL3, POLR1E, STAT1, ADAMTSL1, ANK1, GALNT17, HCRTR2, MUC16, CSMD2, RHOT2, MKI67, FOXD4L1, UGT2B10, RHBDD1, MUC17, MTUS2, MYO7B, MARCHF10, TCERG1, TSHR,
CPB1, DNER, CD163, ZNF185, IL10RA, NFIA, USP6, POTEI, CNOT3, F5, LPO, PARM1, FARP2, HOXA2, CTNND2, ARGLU1, SYNE1, EXPH5, ZC2HC1C, BRINP2, POLR2A, LRRC3, STIMATE, NHSL3, ATAD2B,
UHMK1, EGR3, SHC3, HIBCH, RBFOX1, OR10K1, SCAMP5, GGPS1, SMC4, LILRB2, CAMK4, TMEM67, GYPE, ADGRF2P, DGKI, IMPG1, ERG, CYP4F2, ANXA5, VRTN, OR10K2, UGT2B17, OR2A5, PKD1L1, TPTE,
RPGRIP1L, PTCHD4, ATM, COL4A1, COPB1, KRT83, SYT10, OR51G2, IFRD1, DAB1, ATF7IP2, HOXB5, SLC25A27, MYH6, KRT7, OR4D6, PSD3, CLN6, PDE6C, TIGD6, SLC9B2, IQGAP1, LCN1, CLDN12, PCSK2,
OTOF, LIN7A, AHCTF1, UBC, ARHGEF9, SVEP1, SLCO5A1, ZNF572, HIPK2, ANKRD30A, FRAS1, TRIM51, OR52E2, MYH4, COL4A3, RXFP2, TENM1, PTHLH, ANKRD36, HDHD2, IFT122, ACAN, AGO3, SPOCK1, FBXW12,
VPS52, HMOX1, OBSCN, NPY2R, ACOX3, PLS3, PPP2R2A, EIF3L, TAP2, CTTNBP2NL, ATXN2, KCNF1, MYO18A, TDO2, ENAH, CDH16, PPIE, OSBPL6, ABRA, DPPA4, KLK4, HCFC1, GHR, H1-1, COL27A1,
CACNA2D2, ANKFY1, ADAMTS20, NLRP12, SEC14L5, APCS, HTR1E, NINL, ZNF717, MXRA5, WDFY4, NOTCH2, FBN2, LRP2, SORCS3, KRT80, KRT84, FBXW10B, SPATA18, DEFB104A, FBXO48, NCAM1, CACNA1B, SRPX2, NPRL2,
MBNL1, TGM4, RSBN1, ZNF560, OXGR1, TAGAP, ANK3, RAB39B, DNAH5, ATG9B, UNC5D, ZHX3, CSF2RB, DHRS7C, HTR7, CDH18, ZNF518B, CUX2, WFS1, HAUS8, SLC45A1, NBPF14, GBP6, OR11G2, SNRNP200,
ZG16, BCL11A, CD28, EFTUD2, SLC39A6, CYP2E1, ZNF835, TBC1D17, ENO4, ATP6AP1L, EVC, NIBAN2, TRPC7, ADAMTS12, SMTNL1, UMODL1, ADAMTS17, RPL17, SV2B, WDR87, WDR38, FMN2, GUCY2C, PRX, MORC1,
GPR108, PLEKHN1, SEMA5B, UXS1, MSANTD3, OTOL1, MAPK4, CMIP, BST1, DDX12P, MAP3K5, KIR3DL3, GART, TFIP11, OR10G6, TEX38, ADAMTS3, TMEM218, VPS53, SP140, CPA6, SMAD7, ST18, NRXN1, FRG1BP,
DCT, CEP350, PCDHA13, PDE4DIP, DOP1B, CAMSAP3, PTGIS, CXADR, TXLNB, MYH15, CD99L2, ARHGAP36, DNAH17, HACE1, MTMR8, FAM91A1, SPNS2, KRT32, ZNF609, CYP1A1, PXDN, HLA-DMB, FGFR2, IL32, PHYHIPL,
DMD, OR4M2, CSMD3, ZFAT, CRTC2, CYP2C9, FAM171B, CASZ1, PALD1, GPR17, DPPA5, SCGB2A1, USP4, ABCC11, NUDCD3, TRANK1, SYT5, NUDC, MIDN, NNT, PCDHB2, DNAH3, CAB39L, GEMIN4, NOTCH4,
SLC7A8, CDKN1A, PRRC2B, GLDC, ECPAS, TRPM2, ALDOB, DPM2, PCDHB18P, PSD2, PNMA5, SIGLEC16, MYH7, GPALPP1, GPC4, SFSWAP, TENM2, SLITRK1, SLCO1B3, BLTP3A, TMEM132D, EPB41L5, ZBTB41, GRHL2, SLC12A7,
RTL4, MID1IP1, SRCAP, RASGRF1, NAPRT, RBM47, SELENOP, DDAH2, SYTL4, CNTF, EFCAB8, PTAFR, GBP7, CCP110, HLA-DOB, SAAL1, TOR1A, VWA5B1, AASDH, STEAP2, ATP2B4, NBEA, CERS2, DENND2A, NEO1,
BCLAF1, IFNA8, MOSPD3, ZNF252P, FAM47A, PKD1L2, ITGA3, ANKRD11, ADNP2, SOX7, ELAC2, DNAH10, PRDM9, ZNF529, RGS22, PTPN11, OR52B6, P2RX6, CFAP43, CARD10, FCRLA, FMR1, DZIP1L, RYR2, IFRD2,
ACAA1, PLXNA4, SACK1A, MASP2, PRB4, PPIG, LGALS9, COL19A1, CAPS2, PPL, WNT7A, SLC27A5, LYST, THBS1, PADI4, COL17A1, MSH2, WNK1, ZNF329, ACSS1, SPATA31D1, CPT1C, IL31, OPN1SW, CDH20,
MYOCD, MMP14, NTNG1, DSCAML1, ADAM23, NUP155, GUCY1B1, TEKT2, SNX18, TSHZ2, STOM, KIAA1549, SLC44A5, WDR41, DCC, WDR3, PRM2, ITPR1, KCNV1, ZFHX4, TUBA3D, MEI1, CLIC5, OR56A1, OR14A2,
ITIH1, COL21A1

Set: COLO-679
